Disease: restrictive cardiomyopathy
Species: Drosophila melanogaster
Database: Alliance of Genome Resources disease annotations
Description: An intrinsic cardiomyopathy characterized by impaired ventricular filling, with normal or decreased diastolic volume of either or both ventricles typically resulting from increased stiffness of the myocardium.
Identifier: DOID:397
Synonyms: constrictive cardiomyopathy; primary restrictive cardiomyopathy; RCM; restrictive cardiomyopathies
Parent terms: is a intrinsic cardiomyopathy
Child terms with annotated genes: familial restrictive cardiomyopathy 6 (1); hypertrophic cardiomyopathy 26 (1); familial restrictive cardiomyopathy 1 (1); familial restrictive cardiomyopathy 3 (1); endomyocardial fibrosis (3)
Evidence codes: IEA electronic annotation

Associated genes (9):
- Mlc-c (Myosin light chain cytoplasmic): implicated via orthology, IEA based on MYL3 (Hsa)
- lic (licorne): implicated via orthology, IEA based on MAP2K3 (Hsa), MAP2K6 (Hsa)
- up (upheld): implicated via orthology, IEA based on TNNT2 (Hsa)
- Desat1 (Desaturase 1): implicated, CEA (P{GD2950}unspecified) PMID:34423827
- Mhc (Myosin heavy chain): implicated, CEA (Mhc<5>) PMID:18045988
- Mlc1 (Myosin alkali light chain 1): implicated via orthology, IEA based on MYL3 (Hsa)
- wupA (wings up A): implicated via orthology, IEA based on TNNI3 (Hsa), Tnni3 (Mmu)
- Ccn (Ccn): marker via orthology, IEA based on Ccn2 (Rno)
- Pkcdelta (Protein kinase C delta): marker via orthology, IEA based on Prkcd (Rno)

Shown not to apply (1):
- Mhc : not implicated, CEA (Mhc<1>|P{Mhc.P838L}unspecified) PMID:27107639; CEA (Mhc<5>|Mhc<1>|P{Mhc.P838L}unspecified) PMID:27107639

Further genes annotated to more specific terms (4):
Ance Acer cher sub
